Compound: COMPOUND 6A [PMID: 18942826]
Species: Homo sapiens
Database: DGIdb

Targets (6):
- BAZ2B (bromodomain adjacent to zinc finger domain 2B): DTC
- EGLN1 (egl-9 family hypoxia inducible factor 1): DTC
- KDM4A (lysine demethylase 4A): inhibitor; DTC, GuideToPharmacology
- KDM4C (lysine demethylase 4C): DTC
- KDM4D (lysine demethylase 4D): DTC
- KDM4E (lysine demethylase 4E): inhibitor; DTC, GuideToPharmacology
